Gene list: MP_INCREASED_BONE_OSSIFICATION
Species: Mus musculus
Database: MSigDB 2026.2.Mm, Mammalian Phenotype Ontology
Description: increase in the formation of bone or of a bony substance, or the conversion of fibrous tissue or of cartilage into bone or a bony substance
Exact source: MP:0020039

Members (32):
- Adipoq (adiponectin, C1Q and collagen domain containing)
- Ano5 (anoctamin 5)
- Calcr (calcitonin receptor)
- Cebpb (CCAAT/enhancer binding protein beta)
- Clec4a2 (C-type lectin domain family 4, member a2)
- Cxxc5 (CXXC finger 5)
- Enpp1 (ectonucleotide pyrophosphatase/phosphodiesterase 1)
- Fgf9 (fibroblast growth factor 9)
- Fgfr3 (fibroblast growth factor receptor 3)
- Fndc3b (fibronectin type III domain containing 3B)
- Gata1 (GATA binding protein 1)
- Gfra4 (glial cell line derived neurotrophic factor family receptor alpha 4)
- Gsk3b (glycogen synthase kinase 3 beta)
- Hivep3 (human immunodeficiency virus type I enhancer binding protein 3)
- Htr1b (5-hydroxytryptamine (serotonin) receptor 1B)
- Ids (iduronate 2-sulfatase)
- Il6st (interleukin 6 signal transducer)
- Lrp4 (low density lipoprotein receptor-related protein 4)
- Mir185 (microRNA 185)
- Mir188 (microRNA 188)
- Myf5 (myogenic factor 5)
- Nbr1 (NBR1, autophagy cargo receptor)
- Nfe2 (nuclear factor, erythroid derived 2)
- Notch2 (notch 2)
- Notch3 (notch 3)
- Per2 (period circadian clock 2)
- Rin3 (Ras and Rab interactor 3)
- Sfrp4 (secreted frizzled-related protein 4)
- Slc10a7 (solute carrier family 10 (sodium/bile acid cotransporter family), member 7)
- Tmem53 (transmembrane protein 53)
- Tmem64 (transmembrane protein 64)
- Zfp467 (zinc finger protein 467)
